Picea mariana: curated Gene Ontology annotations
Source: UniProt-GOA
Evidence codes: ISS sequence or structural similarity

proteasome core complex, beta-subunit complex (cellular component, GO:0019774)
- PBC1 (Proteasome subunit beta type-3): part of, ISS
